Organism: Mus musculus
Source: Mouse Genome Informatics, Mammalian Phenotype annotations of single-gene genotypes

Genes whose perturbation gives this phenotype (43):
- Aipl1 (aryl hydrocarbon receptor-interacting protein-like 1): Aipl1<tm1Visu>/Aipl1<tm1Visu> PMID:15365178
- Arl2bp (ADP-ribosylation factor-like 2 binding protein): Arl2bp<em1Visu>/Arl2bp<em1Visu> PMID:29718757
- Arl6 (ADP-ribosylation factor-like 6): Arl6<tm2Vcs>/Arl6<tm2Vcs> PMID:22139371
- Atp1b2 (ATPase, Na+/K+ transporting, beta 2 polypeptide): Atp1b2<tm1Msch>/Atp1b2<tm1Msch> PMID:7525597; Atp1b2<tm1(Atp1b1)Mtg>/Atp1b2<tm1(Atp1b1)Mtg> PMID:9801359
- Bbs1 (Bardet-Biedl syndrome 1): Bbs1<tm1Vcs>/Bbs1<tm1Vcs> PMID:18032602
- C1qtnf5 (C1q and tumor necrosis factor related protein 5): C1qtnf5<tm1.1Itl>/C1qtnf5<+> PMID:21349921
- Cd36 (CD36 molecule): Cd36<tm1Mfe>/Cd36<tm1Mfe> PMID:18288886
- Cd46 (CD46 antigen, complement regulatory protein): Cd46<tm1Atk>/Cd46<tm1Atk> PMID:27295359
- Cdkn1b (cyclin dependent kinase inhibitor 1B): Cdkn1b<tm1Kin>/Cdkn1b<tm1Kin> PMID:8646779
- Cdkn2a (cyclin dependent kinase inhibitor 2A): Cdkn2a<tm1Cjs>/Cdkn2a<tm1Cjs> PMID:11891301; Cdkn2a<tm1Rdp>/Cdkn2a<tm1Rdp> PMID:16620915
- Cep290 (centrosomal protein 290): Cep290<rd16>/Cep290<rd16> PMID:21245082
- Cfap418 (cilia and flagella associated protein 418): Cfap418<em3Jyang>/Cfap418<em3Jyang> PMID:29440555
- Cfh (complement component factor h): Cfh<tm1Mbo>/Cfh<tm1Mbo> PMID:17921253
- Crb1 (crumbs family member 1, photoreceptor morphogenesis associated): Crb1<tm1Wij>/Crb1<tm1Wij> PMID:15316081; Crb1<rd8>/Crb1<rd8> PMID:12915475
- Crx (cone-rod homeobox): Crx<tm1Clc>/Crx<tm1Clc> PMID:10581037; Crx<Rip>/Crx<+> PMID:24382353; Crx<Rip>/Crx<Rip> PMID:24382353
- Cx3cr1 (C-X3-C motif chemokine receptor 1): Cx3cr1<tm1Litt>/Cx3cr1<tm1Litt> PMID:29669747
- Fam161a (family with sequence similarity 161, member A): Fam161a<Gt(462E7)Cmhd>/Fam161a<Gt(462E7)Cmhd> PMID:24833722
- Gnat2 (G protein subunit alpha transducin 2): Gnat2<m1Erica>/Gnat2<m1Erica> PMID:23580486
- Gt(ROSA)26Sor (gene trap ROSA 26, Philippe Soriano): Gt(ROSA)26Sor<tm1(SRF/VP16)Antu>/Gt(ROSA)26Sor<+> PMID:21552476; Gt(ROSA)26Sor<tm1(SRF/VP16)Antu>/Gt(ROSA)26Sor<tm1(SRF/VP16)Antu> PMID:21552476
- Hsp90aa1 (heat shock protein 90, alpha (cytosolic), class A member 1): Hsp90aa1<Tg(Tyr)2396BOve>/Hsp90aa1<Tg(Tyr)2396BOve> PMID:31408169
- Lamb2 (laminin, beta 2): Lamb2<tm1Jrs>/Lamb2<tm1Jrs> PMID:10531444
- Lrat (lecithin-retinol acyltransferase (phosphatidylcholine-retinol-O-acyltransferase)): Lrat<tm1Kpal>/Lrat<tm1Kpal> PMID:18296659
- Man2b1 (mannosidase 2, alpha B1): Man2b1<tm1Psa>/Man2b1<tm1Psa> PMID:10400983
- Mirc35hg (microRNA cluster 35, host gene): Mirc35hg<Gt(D016D06)Wrst>/Mirc35hg<Gt(D016D06)Wrst> PMID:23341629
- Mitf (melanogenesis associated transcription factor): Mitf<mi-di>/Mitf<mi-di> PMID:4092923
- Mp (micropinna microphthalmia): Mp/Mp<+> PMID:24348270; Mp/Mp PMID:24348270
- Mpp4 (membrane protein, palmitoylated 4 (MAGUK p55 subfamily member 4)): Mpp4<tm1Tili>/Mpp4<tm1Tili> PMID:17341488
- Nr2e3 (nuclear receptor subfamily 2, group E, member 3): Nr2e3<rd7>/Nr2e3<rd7> PMID:16110338
- Nrl (neural retina leucine zipper gene): Nrl<tm1Asw>/Nrl<tm1Asw> PMID:11694879; Nrl<tm1.1Jcco>/Nrl<tm1.1Jcco> PMID:23319618; Nrl<tm1Asw>/Nrl<tm1Asw> PMID:23319618; 1 more
- Pfdn5 (prefoldin 5): Pfdn5<nmf5a>/Pfdn5<nmf5a> PMID:20956523
- Prph2 (peripherin 2): Prph2<Rd2>/Prph2<Rd2> PMID:7440795; Prph2<Rd2>/Prph2<+> PMID:3830736; Prph2<em1Sal>/Prph2<em1Sal> PMID:37914688
- Rho (rhodopsin): Rho<tm1Phm>/Rho<tm1Phm> PMID:9020854; Rho<tm2(RHO/GFP)Jhw>/Rho<tm2(RHO/GFP)Jhw> PMID:16979686; Rho<tm2.1Kpal>/Rho<tm2.1Kpal> PMID:23221340; 1 more
- Rp1 (retinitis pigmentosa 1 (human)): Rp1<tm1Jnz>/Rp1<tm1Jnz> PMID:11960024; Rp1<tm1Eap>/Rp1<tm1Eap> PMID:15269252; Rp1<m1Jdun>/Rp1<m1Jdun> PMID:25088982
- Rp2 (retinitis pigmentosa 2 homolog): Rp2<tm1.2Asw>/Rp2<tm1.2Asw> PMID:23745007; Rp2<tm1.2Asw>/Y PMID:23745007
- Rs1 (retinoschisis (X-linked, juvenile) 1 (human)): Rs1<tmgc1>/Rs1<tmgc1>; Rs1<em1Fegu>/Y PMID:29379415
- Sdccag8 (serologically defined colon cancer antigen 8): Sdccag8<Gt(OST40418)Lex>/Sdccag8<Gt(OST40418)Lex> PMID:24722439; Sdccag8<em1Lji>/Sdccag8<em1Lji> PMID:35503560; Sdccag8<em2Lji>/Sdccag8<em2Lji> PMID:35503560
- Sirt1 (sirtuin 1): Sirt1<tm1Fwa>/Sirt1<tm1Fwa> PMID:12960381
- Stra6 (stimulated by retinoic acid gene 6): Stra6<tm1.1Jvli>/Stra6<tm1.1Jvli> PMID:24852372
- Tulp1 (TUB like protein 1): Tulp1<tm1Pjn>/Tulp1<tm1Pjn> PMID:10607826
- Tyr (tyrosinase): Tyr<c-2J>/Tyr<c-2J> PMID:11925014
- Ush2a (usherin): Ush2a<tm1Tili>/Ush2a<tm1Tili> PMID:17360538
- Vldlr (very low density lipoprotein receptor): Vldlr<m1Btlr>/Vldlr<m1Btlr> PMID:21757581
- Whrn (whirlin): Whrn<tm1Tili>/Whrn<tm1Tili> PMID:20502675

Further genes annotated to more specific terms (175):
hug, Nphp1, Abcb5, Tmem135, Foxn4, Clcc1, Bbs4, Wdr81, Cct2, Rd3, Ttll3, Rtbdn, Naglu, Cln3, rd24, Irs2, Lca5, Mir124a-1hg, Rab28, Rdh13, Nxnl1, Gngt1, Chd7, rd25, Mertk,
Ahi1, Clcn7, Gnb3, Clcn3, Mapk8, Tubgcp4, Cln8, Crocc, Tlcd3b, Rorb, Pde6d, Lmo7, Abca4, Pcare, Mirc40, Ift56, Tub, Cabp4, Asic3, Fos, Prcd, Gpr75, Ctsd, Neurod1, Bsn,
Epg5, Cerkl, Ppt1, Enkd1, Agtpbp1, Rpgr, Pank2, rd21, rd26, Slc24a1, Erc2, Rpgrip1, conls, Ctnna1, Yap1, Map3k1, Reep6, Rdh12, Pde6a, Rbp4, Saxo6, Lpcat1, Cacna1f, Prkcq, Rbp3,
Ngfr, Rom1, Rpe65, Sema4a, Bsg, Ttc8, Rbp1, Mfsd2a, Cngb3, Impg2, Mfrp, Impg1, Slc6a6, Bbs7, Msi1, Bbs10, Alms1, nr, Thrb, Tlr4, Nr2e1, Elovl4, Cep250, Kcnb1, Ttll5,
rd22, Cc2d2a, Cngb1, Ercc8, Slc4a7, Epor, Atoh7, Oat, Slc7a14, Mfsd8, Pex1, Bbs12, Ppargc1a, Gja10, Gucy2e, Myo7a, Ccdc66, Atf6, Nxnl2, nob10, Ntrk2, Nmnat1, Cnga3, Gdf11, Otx2,
Mef2d, Kcnv2, Bbs2, Rlbp1, Opn1sw, Spata7, Ubb, Alcam, Fmr1, Fam151b, Arsg, Dram2, Chm, Lztfl1, Atxn7, Cyp4v3, Usp45, Dnajc5, Ccl2, Atp8a2, Ccr2, Eml1, Rp1l1, Egflam, Mir124a-1,
Syne2, Mtnr1a, Cnga1, Lrp5, Ndp, Samd7, Gnat1, Agpat3, Arl3, Cep78, Nphp4, Sag, Pde6c, Pde6b, Asrgl1, Pde6g, Guca1a, Gnptab, Ldlr, Ptpn6, Uchl3, Fscn2, Clcn2, Grk1, Prom1

Phenotype: abnormal retina photoreceptor morphology
any structural anomaly of a cell specialized to detect and transduce light, including rods and cones of the retina
Identifier: MP:0001004
Synonyms: abnormal retinal photoreceptor morphology
Parent terms: is a abnormal sensory neuron morphology; is a abnormal retina photoreceptor layer morphology
Child terms with annotated genes: abnormal retina rod cell morphology (84); abnormal retina cone cell morphology (84); decreased retina photoreceptor cell number (76); abnormal photoreceptor outer segment morphology (143); abnormal photoreceptor inner segment morphology (70); increased retina photoreceptor cell number (7); retina photoreceptor degeneration (119); abnormal photoreceptor connecting cilium morphology (12)
